Organism: Mus musculus
Source: miEAA, miRTarBase mature

microRNAs (2):
mmu-miR-425-5p mmu-miR-758-3p

microRNA set: Tnc
